Phenotype: abnormal touch response
Species: Drosophila melanogaster
Database: FlyBase phenotype annotations (phenotypic class, or the anatomical structure affected)
Description: Phenotype that is any abnormality in or loss of a stereotypical behavioral response to touch.
Identifier: FBcv:0000421
Synonyms: touch response defective; touch sensitivity defective
Parent terms: is a abnormal behavior
Aspect: phenotypic class

Genes whose perturbation gives this phenotype (57):
- acd(2)5D10 (auditory courtship defective 5D10): acd(2)5D10<5D10> PMID:14673076
- alphaTub84B (alpha-Tubulin at 84B): αTub84B<K40A> (larval stage) PMID:30355484; αTub84B<K40R> (larval stage) PMID:30355484
- Atat (alpha-tubulin acetylase): Atat<KO> (larval stage) PMID:30355484; Atat<MI10200> (third instar larval stage) PMID:32589908; Atat<KG05974> (third instar larval stage) PMID:32589908; 1 more
- btv (beethoven): btv<1> PMID:14673076; btv<k07109b> PMID:14673076
- Cadps (Calcium-dependent secretion activator): Cadps<BJ> (recessive) PMID:11516399; Cadps<BD> (recessive) PMID:11516399
- Cdc14 (Cell division cycle 14): Cdc14<Δ1> (larval stage) PMID:29945873
- Cep290 (Centrosomal protein 290kDa): Cep290<ΔC> (larval stage) PMID:33370260; Cep290<1> (larval stage) PMID:33370260
- Cep89 (Centrosomal protein 89kDa): Cep89<26-6> (larval stage, recessive) PMID:36669498
- Cep97 (Centrosomal protein 97kDa): Cep97<Δ> (third instar larval stage) PMID:32589908
- Cp110 (Centriolar coiled coil protein 110kDa): Cp110<Δ> (third instar larval stage) PMID:32589908
- Dscam1 (Down syndrome cell adhesion molecule 1): Dscam1<+t73.3> PMID:23666178
- DZIP1 (DZIP1): DZIP1<ΔC> (larval stage) PMID:33370260
- f (forked): f<344> (recessive) PMID:8011334
- fout (fade out): fout<1> (adult stage) PMID:8454205
- grdf: grdf<1> (adult stage) PMID:8454205
- grunt: grunt<1> (adult stage) PMID:8454205
- hbt (headbutt): hbt<KO> (larval stage) PMID:32761438; hbt<MI03974> (larval stage) PMID:32761438
- HDAC6 (Histone deacetylase 6): HDAC6<KO> (larval stage) PMID:30355484
- hiw (highwire): hiw<ΔN> (adult stage) PMID:33296670
- Hyls1 (Hyls1 centriolar and ciliogenesis associated): Hyls1<56> (larval stage, recessive) PMID:32509774
- mei-41 (meiotic 41): mei-41<29D> (larval stage, conditional) PMID:34158506
- Mp (Multiplexin): Mp<f07253> (larval stage) PMID:21477650; Mp<f03008> (larval stage) PMID:21477650
- muc (midline uncoordinated): Dlat<muc-1> (adult stage) PMID:8454205
- mus101 (mutagen-sensitive 101): mus101<A> (larval stage, conditional) PMID:34158506
- nan (nanchung): nan<GAL4> (larval stage) PMID:32761438; nan<36a> (larval stage) PMID:32761438
- nompC (no mechanoreceptor potential C): nompC<2> PMID:15327788; nompC<1> PMID:15327788
- pain (painless): pain<EP2451> PMID:22343891
- Piezo (piezo): Piezo<KO> PMID:22343891
- plx (pollux): plx<Δ180> PMID:8654926; plx<ΔF> PMID:8654926
- Root (Rootletin): Root<66> (larval stage) PMID:26483560
- SCCRO (Squamous cell carcinoma-related oncogene): SCCRO<J156> (third instar larval stage) PMID:26792857; SCCRO<J34> (third instar larval stage) PMID:26792857
- Sirt2 (Sirtuin 2): Sirt2<5B-2-35> (third instar larval stage) PMID:32589908
- smet: smet<unspecified> PMID:14673076
- Smn (survival motor neuron): Smn<E33> PMID:24768745
- tilA (touch insensitive larva A): tilA<1> (recessive) PMID:8011334
- tilB (touch insensitive larva B): tilB<2> PMID:14673076; tilB<1> PMID:14673076; tilB<2> (recessive) PMID:8011334; 1 more
- tilC (touch insensitive larva C): tilC<1> (recessive) PMID:8011334
- tilD (touch insensitive larva D): tilD<3> (recessive) PMID:8011334; tilD<1> (recessive) PMID:8011334; tilD<4> (recessive) PMID:8011334
- tilE: tilE<1> (recessive); tilE<1> (recessive) PMID:8011334
- tilF: tilF<1> (recessive) PMID:8011334; tilF<1> (recessive)
- tilG: tilG<1> (recessive) PMID:8011334; tilG<1> (recessive)
- tilH: tilH<1> (recessive) PMID:8011334; tilH<1> (recessive)
- tilI: tilI<1> (recessive) PMID:8011334; tilI<1> (recessive)
- tilJ: tilJ<1> (recessive); tilJ<1> (recessive) PMID:8011334
- tilK: tilK<1> (recessive); tilK<1> (recessive) PMID:8011334
- tilL: tilL<1> (recessive) PMID:8011334; tilL<1> (recessive)
- tilM: tilM<1> (recessive) PMID:8011334; tilM<1> (recessive)
- tilN: tilN<1> (recessive) PMID:8011334; tilN<1> (recessive)
- tilO: tilO<1> (recessive); tilO<1> (recessive) PMID:8011334
- tilP: tilP<1> (recessive) PMID:8011334; tilP<1> (recessive)
- tutl (turtle): tutl<23> (third instar larval stage) PMID:23107101
- twy (twitchy): twy<NPΔ25> (larval stage, recessive) PMID:34357392; twy<57-2> (larval stage, recessive) PMID:36669498; twy<NPΔ120> (larval stage, recessive) PMID:34357392; 1 more
- unc (uncoordinated): unc<28> (recessive) PMID:8011334; unc<27> (recessive) PMID:8011334; unc<26> (recessive) PMID:8011334; 1 more
- uncl (uncoordinated-like): uncl<7K> (recessive) PMID:8011334; uncl<6K> (recessive) PMID:8011334; uncl<8K> (recessive) PMID:8011334
- usdy (unsteady): usdy<1> (adult stage) PMID:8454205
- Vmat (Vesicular monoamine transporter): Vmat<SH0459> (larval stage, recessive) PMID:19033154
- w (white): w<118> PMID:24768745
